Organism: Danio rerio
Source: FishEnrichr library Phenotype GeneRIF Predicted zscore
Set type: genes predicted for the term from their co-expression with genes already linked to it

Genes (89):
acvrl1 ahr2 aldh1a2 aqp1a.1 atp1a1a.5 atp1b1a cav1 cd164 cd2ap cdh5 cnn2 ctsk cxcl12a ddc dhh dlc dll4 dusp6 dysf ednraa egfl7 ehd1b entpd1 erg esama
etsrp fhl1b flt1 flt4 fn1a frem1b fzd2 gas6 gna12a grna hey2 hmox1a hnf1ba hoxc9a ifi30a igf2b il6st irf7 kdr kdrl klf2b klf6a lmo2 lrp2a lyn
lyve1b macf1a mafba mcamb mfng mmp14b msna myh11a myo1cb notch2 nrarpa pdgfrb pgr rab1ab rap1b ren rpl22 sele slc12a3 slc26a6l1 slc3a2a slc4a2a slc7a7 smad1 snx5
sox18 sox7 stab2 stc1l tek tgfb1b tie1 timp2a tmem88a tmsb4x tnfrsf1a trpv1 tspan36 urp1

Gene set: vascular sprouts
